GO term: peroxiredoxin activity
Species: Arabidopsis thaliana
Database: Gene Ontology annotations
Description: Catalysis of the reaction: [protein]-dithol + ROOH = [protein]-disulfide + H2O + ROH.
Identifier: GO:0051920
Synonyms: PRDX activity; Prx activity
Parent terms: is a peroxidase activity
Child terms with annotated genes: thioredoxin-dependent peroxiredoxin activity (4)
Aspect: molecular function
Evidence codes: IDA direct assay; IEA electronic annotation

Genes annotated directly (3):
- 2-Cys Prx B (2-cysteine peroxiredoxin B): enables, IDA PMID:12529539; IEA
- AT3G11630 (Thioredoxin superfamily protein): enables, IDA PMID:12529539; IEA
- PRXQ (Thioredoxin superfamily protein): enables, IDA PMID:16507087; IEA

Genes annotated directly: enables, IEA (7):
AT1G60740 AT1G65990 AT3G52960 PER1 PRXIIF TPX1 TPX2
